Disease: polycystic kidney disease 7
Species: Xenopus tropicalis
Database: Alliance of Genome Resources disease annotations
Description: A autosomal dominant polycystic kidney disease characterized by the development of small kidney cysts and renal interstitial fibrosis causing adult-onset progressive loss of kidney function leading to end-stage kidney disease after around 60 years of age that has material basis in heterozygous mutation in the ALG5 gene on chromosome 13q13.
Identifier: DOID:0060952
Synonyms: ALG5-RELATED DISORDER; PKD7
Parent terms: is a autosomal dominant polycystic kidney disease
Evidence codes: IEA electronic annotation

Associated genes (1):
- alg5 (ALG5, dolichyl-phosphate beta-glucosyltransferase): implicated via orthology, IEA based on ALG5 (Hsa)
